nerve ring (part 1 of 2)
Caenorhabditis elegans, Alliance of Genome Resources curated wild-type expression

the most extensive region of neuropil in the animal, consists of a large toroidal bundle of processes.

Identifier: WBbt:0006749
Parent terms: is a Anatomy; part of head; part of somatic nervous system

Genes expressed here (680):
- ceh-32: (Nematoda Life Stage, in situ reporter) PMID:17244357
- wwp-1 (E3 ubiquitin-protein ligase wwp-1): (Nematoda Life Stage, in situ reporter) PMID:15338614
- tap-1: (Nematoda Life Stage, in situ reporter) PMID:15338614
- ins-7: (Nematoda Life Stage, in situ reporter) PMID:11274053
- ags-3: (Nematoda Life Stage, in situ reporter) PMID:21832186
- ric-4: (Nematoda Life Stage, immunohistochemistry) PMID:14529613
- timp-1: (Nematoda Life Stage, in situ reporter) PMID:30992386
- hpo-29: (Nematoda Life Stage, in situ reporter) PMID:15338614
- C08B6.8: (Nematoda Life Stage, in situ reporter) PMID:15338614
- unc-101: (Nematoda Life Stage, in situ reporter) PMID:15338614
- dnc-5: (Nematoda Life Stage, in situ reporter) PMID:15338614
- cnb-1: (Nematoda Life Stage, in situ reporter) PMID:15338614
- tes-1: (Nematoda Life Stage, in situ reporter) PMID:15338614
- sti-1: (Nematoda Life Stage, in situ reporter) PMID:15338614
- octr-1: (Nematoda Life Stage, in situ reporter) PMID:15338614
- nlp-43: (Nematoda Life Stage, in situ reporter) PMID:15338614
- atp-2: (Nematoda Life Stage, in situ reporter) PMID:15338614
- mig-5: (Nematoda Life Stage, in situ reporter) PMID:16631156
- tli-1: (Nematoda Life Stage, in situ reporter) PMID:15338614
- acs-19: (Nematoda Life Stage, in situ reporter) PMID:15338614
- hrg-13: (Nematoda Life Stage, in situ reporter) PMID:15338614
- mec-12: (Nematoda Life Stage, in situ reporter) PMID:9885292; (Nematoda Life Stage, in situ reporter) PMID:15338614
- rhgf-2: (Nematoda Life Stage, in situ reporter) PMID:22363657
- F56C9.10: (Nematoda Life Stage, in situ reporter) PMID:15338614
- nhr-20: (Nematoda Life Stage, in situ reporter) PMID:15338614
- ctn-1 (Alpha-catulin): (Nematoda Life Stage, in situ reporter) PMID:20865173
- kin-18: (Nematoda Life Stage, in situ reporter) PMID:11733138
- unc-77: (Nematoda Life Stage, immunohistochemistry) PMID:18336069; (Nematoda Life Stage, in situ reporter) PMID:17350263; 1 more
- sftb-2: (Nematoda Life Stage, in situ reporter) PMID:15338614
- C55H1.1: (Nematoda Life Stage, in situ reporter) PMID:15338614
- C18F10.7: (Nematoda Life Stage, in situ reporter) PMID:15338614
- R02E12.4: (Nematoda Life Stage, in situ reporter) PMID:15338614
- pad-2 (GDP-fucose protein O-fucosyltransferase 2): (Nematoda Life Stage, in situ reporter) PMID:15233996
- enol-1: (Nematoda Life Stage, in situ reporter) PMID:15338614
- glb-18: (Nematoda Life Stage, in situ reporter) PMID:15338614
- hda-4: (Nematoda Life Stage, in situ reporter) PMID:12054517
- mrps-23 (Small ribosomal subunit protein mS23): (Nematoda Life Stage, in situ reporter) PMID:15338614
- flp-20: (Nematoda Life Stage, immunohistochemistry) PMID:12657671
- mboa-6: (Nematoda Life Stage, in situ reporter) PMID:15338614
- ztf-25 (C2H2-type domain-containing protein): (Nematoda Life Stage, in situ reporter) PMID:17244357
- efn-4 (Ephrin-4): (Nematoda Life Stage, in situ reporter) PMID:26903502
- stau-1: (Nematoda Life Stage, in situ reporter) PMID:15338614
- nhr-40: (Nematoda Life Stage, in situ reporter) PMID:16920335
- fbl-1: (Nematoda Life Stage, in situ reporter) PMID:16120639
- nca-2: (Nematoda Life Stage, in situ reporter) PMID:17350263
- erd-2.1: (Nematoda Life Stage, in situ reporter) PMID:15338614
- ins-4: (Nematoda Life Stage, in situ reporter) PMID:11274053
- taf-5: (Nematoda Life Stage, in situ reporter) PMID:15338614
- F35D11.3 (putative membrane protein F35D11.3): (Nematoda Life Stage, in situ reporter) PMID:15338614
- tsg-101: (Nematoda Life Stage, in situ reporter) PMID:15338614
- ehs-1: (Nematoda Life Stage, immunohistochemistry) PMID:11483962
- amph-1: (Nematoda Life Stage, in situ reporter) PMID:19915558; (Nematoda Life Stage, in situ reporter) PMID:15338614
- ins-6: (Nematoda Life Stage, in situ reporter) PMID:11274053
- cho-1: (Nematoda Life Stage, in situ reporter) PMID:10649566
- F13B12.1: (Nematoda Life Stage, in situ reporter) PMID:21611156
- paa-1: (Nematoda Life Stage, in situ reporter) PMID:15338614
- ace-2: (Nematoda Life Stage, in situ reporter) PMID:12911746
- cdgs-1 (Phosphatidate cytidylyltransferase): (Nematoda Life Stage, in situ reporter) PMID:15338614
- ceh-10: (Nematoda Life Stage, in situ reporter) PMID:17244357
- ddr-2: (Nematoda Life Stage, in situ reporter) PMID:15338614
- did-2 (Charged multivesicular body protein 1b): (Nematoda Life Stage, in situ reporter) PMID:15338614
- cam-1: (Nematoda Life Stage, expression assay) PMID:29348144; (Nematoda Life Stage, in situ reporter) PMID:10556063
- mab-10: (Nematoda Life Stage, RNA in situ) PMID:21862562
- kdin-1: (Nematoda Life Stage, in situ reporter) PMID:15338614
- gly-12: (Nematoda Life Stage, in situ reporter) PMID:15338614
- tba-1: (Nematoda Life Stage, immunohistochemistry) PMID:7742369
- unc-79: (Nematoda Life Stage, immunohistochemistry) PMID:18336069
- sta-1: (Nematoda Life Stage, in situ reporter) PMID:15338614
- egl-5: (Nematoda Life Stage, in situ reporter) PMID:17244357
- Y48C3A.1: (Nematoda Life Stage, in situ reporter) PMID:15338614
- unc-43 (Calcium/calmodulin-dependent protein kinase II association-domain domain-containing protein;Calcium/calmodulin-dependent protein kinase type II): (Nematoda Life Stage, in situ reporter) PMID:15338614; (Nematoda Life Stage, immunohistochemistry) PMID:10647014
- ZC506.1 (alpha-1,2-Mannosidase): (Nematoda Life Stage, in situ reporter) PMID:15338614
- gar-3: (Nematoda Life Stage, in situ reporter) PMID:17287516
- icd-1: (Nematoda Life Stage, immunohistochemistry) PMID:12944970
- rpt-3: (Nematoda Life Stage, in situ reporter) PMID:15338614
- cwc-15: (Nematoda Life Stage, in situ reporter) PMID:21611156
- emr-1: (Nematoda Life Stage, in situ reporter) PMID:15338614
- drn-1: (Nematoda Life Stage, in situ reporter) PMID:15338614; (Nematoda Life Stage, in situ reporter) PMID:22897658
- unc-73: (Nematoda Life Stage, in situ reporter) PMID:16140983; (Nematoda Life Stage, in situ reporter) PMID:15338614
- eat-20: (Nematoda Life Stage, immunohistochemistry) PMID:10655217
- Y75B8A.7: (Nematoda Life Stage, in situ reporter) PMID:15338614
- sra-11: (Nematoda Life Stage, in situ reporter) PMID:15338614
- jph-1: (Nematoda Life Stage, in situ reporter) PMID:11708805
- oig-4 (Immunoglobulin domain-containing protein oig-4): (Nematoda Life Stage, in situ reporter) PMID:21252855
- cel-1: (Nematoda Life Stage, in situ reporter) PMID:15338614
- fubl-1: (Nematoda Life Stage, in situ reporter) PMID:15338614
- acl-8: (Nematoda Life Stage, in situ reporter) PMID:15338614
- ins-11: (Nematoda Life Stage, in situ reporter) PMID:11274053; (Nematoda Life Stage, in situ reporter) PMID:29405821
- sto-1: (Nematoda Life Stage, in situ reporter) PMID:15338614
- ppk-1: (Nematoda Life Stage, in situ reporter) PMID:15338614; (Nematoda Life Stage, in situ reporter) PMID:17475243
- Y32H12A.8: (Nematoda Life Stage, in situ reporter) PMID:15338614
- ins-9: (Nematoda Life Stage, in situ reporter) PMID:11274053
- rap-2: (Nematoda Life Stage, in situ reporter) PMID:15338614
- Y40B1B.7: (Nematoda Life Stage, in situ reporter) PMID:15338614; (Nematoda Life Stage, in situ reporter) PMID:21611156
- C03A3.2: (Nematoda Life Stage, in situ reporter) PMID:15338614
- nol-6: (Nematoda Life Stage, in situ reporter) PMID:15338614
- mec-2: (Nematoda Life Stage, in situ reporter) PMID:15338614
- unc-116: (Nematoda Life Stage, in situ reporter) PMID:15338614
- nra-4: (Nematoda Life Stage, in situ reporter) PMID:15338614; (Nematoda Life Stage, in situ reporter) PMID:19609303
- arr-1: (Nematoda Life Stage, immunohistochemistry) PMID:15878875; (Nematoda Life Stage, in situ reporter) PMID:15878875; 1 more
- exp-2: (Nematoda Life Stage, in situ reporter) PMID:10617464
- pmk-2: (Nematoda Life Stage, in situ reporter) PMID:25671546
- ncam-1: (all stages Ce, expression assay) PMID:32632143
- nhx-8: (Nematoda Life Stage, in situ reporter) PMID:15338614
- imph-1: (Nematoda Life Stage, in situ reporter) PMID:15338614
- svh-5: (Nematoda Life Stage, in situ reporter) PMID:15338614
- ret-1 (Reticulon-like protein): (adult Ce, in situ reporter) PMID:27821431; (larva Ce, in situ reporter) PMID:27821431
- unc-17: (Nematoda Life Stage, immunohistochemistry) PMID:8342028
- unc-80: (Nematoda Life Stage, in situ reporter) PMID:18336069
- avr-14: (Nematoda Life Stage, in situ reporter) PMID:10716995
- vha-15: (Nematoda Life Stage, in situ reporter) PMID:15338614
- flp-13: (Nematoda Life Stage, immunohistochemistry) PMID:12657671
- ham-1: (L3 larva Ce, in situ reporter) PMID:22901814
- apa-2: (Nematoda Life Stage, in situ reporter) PMID:29345618
- obr-4: (Nematoda Life Stage, in situ reporter) PMID:15338614
- let-19: (Nematoda Life Stage, in situ reporter) PMID:15338614
- E02D9.1: (Nematoda Life Stage, in situ reporter) PMID:15338614
- mig-38: (Nematoda Life Stage, in situ reporter) PMID:15338614
- F33H2.3: (Nematoda Life Stage, in situ reporter) PMID:15338614
- dpl-1: (L1 larva Ce, in situ reporter) PMID:22901814; (L4 larva Ce, in situ reporter) PMID:22901814
- acr-2: (Nematoda Life Stage, immunohistochemistry) PMID:23516296
- ttyh-1: (Nematoda Life Stage, in situ reporter) PMID:15338614
- rege-1: (Nematoda Life Stage, in situ reporter) PMID:15338614
- sax-1: (Nematoda Life Stage, in situ reporter) PMID:10982409
- mccc-1: (Nematoda Life Stage, in situ reporter) PMID:15338614
- gpa-7: (Nematoda Life Stage, in situ reporter) PMID:15338614
- sel-9: (Nematoda Life Stage, in situ reporter) PMID:15338614
- smp-1: (Nematoda Life Stage, in situ reporter) PMID:15936335
- tre-2: (Nematoda Life Stage, in situ reporter) PMID:15338614
- pxf-1 (Rap guanine nucleotide exchange factor;Rap guanine nucleotide exchange factor 2): (Nematoda Life Stage, expression assay) PMID:36311020
- glc-3: (Nematoda Life Stage, in situ reporter) PMID:15338614
- unc-104: (Nematoda Life Stage, in situ reporter) PMID:11356862; (Nematoda Life Stage, in situ reporter) PMID:15338614
- cah-4: (Nematoda Life Stage, in situ reporter) PMID:19648295
- ZK287.1: (Nematoda Life Stage, in situ reporter) PMID:15338614
- aldo-1: (Nematoda Life Stage, in situ reporter) PMID:15338614; (Nematoda Life Stage, in situ reporter) PMID:21611156
- dyf-3: (Nematoda Life Stage, in situ reporter) PMID:15338614
- siah-1: (Nematoda Life Stage, in situ reporter) PMID:15338614
- npr-13: (Nematoda Life Stage, in situ reporter) PMID:15338614
- vav-1: (Nematoda Life Stage, in situ reporter) PMID:15338614
- ncap-1: (Nematoda Life Stage, in situ reporter) PMID:29345618
- exc-7: (Nematoda Life Stage, in situ reporter) PMID:10403820
- ifta-1: (Nematoda Life Stage, in situ reporter) PMID:15338614
- ckr-1: (Nematoda Life Stage, in situ reporter) PMID:17932511
- lev-1: (Nematoda Life Stage, in situ reporter) PMID:16466809
- vdac-1: (Nematoda Life Stage, in situ reporter) PMID:15338614
- ppk-2: (Nematoda Life Stage, in situ reporter) PMID:15338614
- nmt-1: (Nematoda Life Stage, in situ reporter) PMID:15338614
- ptl-1: (Nematoda Life Stage, immunohistochemistry) PMID:23525010
- flp-7: (Nematoda Life Stage, immunohistochemistry) PMID:12657671
- pck-1: (Nematoda Life Stage, in situ reporter) PMID:32240955
- egl-4: (Nematoda Life Stage, in situ reporter) PMID:11181837
- snb-1: (Nematoda Life Stage, in situ reporter) PMID:10476681; (Nematoda Life Stage, in situ reporter) PMID:15338614
- cct-7: (Nematoda Life Stage, in situ reporter) PMID:15338614
- dsh-2: (Nematoda Life Stage, in situ reporter) PMID:15338614
- znf-207: (Nematoda Life Stage, in situ reporter) PMID:28553202
- Y69A2AR.18: (Nematoda Life Stage, in situ reporter) PMID:15338614
- lgc-58: (Nematoda Life Stage, in situ reporter)
- dgk-4: (Nematoda Life Stage, in situ reporter) PMID:15338614
- wdr-5.2: (Nematoda Life Stage, in situ reporter) PMID:15338614
- K08C7.4 (uncharacterized protein): (Nematoda Life Stage, in situ reporter) PMID:33978570
- exc-9 (Cysteine-rich protein 1): (Nematoda Life Stage, in situ reporter) PMID:18384766
- pitr-1: (Nematoda Life Stage, in situ reporter) PMID:27449055
- gsa-1 (Guanine nucleotide-binding protein G(s) subunit alpha): (Nematoda Life Stage, in situ reporter) PMID:9272860
- unc-119: (Nematoda Life Stage, in situ reporter) PMID:8996090; (Nematoda Life Stage, in situ reporter) PMID:8582641
- phyh-1: (Nematoda Life Stage, in situ reporter) PMID:17244357
- bbs-1: (Nematoda Life Stage, in situ reporter) PMID:15338614
- grl-8: (Nematoda Life Stage, in situ reporter) PMID:15338614
- gid-8 (CTLH domain-containing protein): (Nematoda Life Stage, in situ reporter) PMID:21611156; (Nematoda Life Stage, in situ reporter) PMID:15338614
- frm-4: (Nematoda Life Stage, in situ reporter) PMID:15338614
- ubq-2: (Nematoda Life Stage, in situ reporter) PMID:7556908
- nck-1: (Nematoda Life Stage, in situ reporter) PMID:15338614; (Nematoda Life Stage, in situ reporter) PMID:21443870
- daf-31: (Nematoda Life Stage, in situ reporter) PMID:15338614
- lmd-3: (Nematoda Life Stage, in situ reporter) PMID:15338614
- emb-5: (Nematoda Life Stage, in situ reporter) PMID:15338614
- rbm-26: (Nematoda Life Stage, in situ reporter) PMID:17712020; (Nematoda Life Stage, in situ reporter) PMID:15338614
- cbpl-1: (Nematoda Life Stage, in situ reporter) PMID:21611156; (Nematoda Life Stage, in situ reporter) PMID:15338614
- rsp-8: (Nematoda Life Stage, in situ reporter) PMID:15338614
- T28D6.4: (Nematoda Life Stage, in situ reporter) PMID:15338614
- vps-32.1: (Nematoda Life Stage, in situ reporter) PMID:15338614
- ife-4: (Nematoda Life Stage, in situ reporter) PMID:15338614
- qui-1: (Nematoda Life Stage, in situ reporter) PMID:14988722
- T05H10.1: (Nematoda Life Stage, in situ reporter) PMID:15338614
- pfn-1: (Nematoda Life Stage, immunohistochemistry) PMID:16317718
- snt-1: (Nematoda Life Stage, immunohistochemistry) PMID:8391930
- daf-2: (Nematoda Life Stage, in situ reporter) PMID:24727120; (Nematoda Life Stage, immunohistochemistry) PMID:22123849
- twk-6 (Potassium channel domain-containing protein): (Nematoda Life Stage, in situ reporter) PMID:15338614
- ntl-2.1: (Nematoda Life Stage, in situ reporter) PMID:15338614
- hlh-30: (Nematoda Life Stage, in situ reporter) PMID:23586691
- cfz-2 (Frizzled-2): (Nematoda Life Stage, in situ reporter) PMID:17076889
- M03E7.1 (Major sperm protein): (Nematoda Life Stage, in situ reporter) PMID:15338614
- C36C5.14: (larva Ce, in situ reporter) PMID:20226563; (adult Ce, in situ reporter) PMID:20226563
- pad-1: (Nematoda Life Stage, in situ reporter) PMID:15338614
- lim-4: (Nematoda Life Stage, in situ reporter) PMID:15338614
- T01H3.3: (Nematoda Life Stage, in situ reporter) PMID:11997343
- dnc-2: (Nematoda Life Stage, in situ reporter) PMID:21611156
- eif-3.L: (Nematoda Life Stage, in situ reporter) PMID:15338614
- unc-70: (Nematoda Life Stage, in situ reporter) PMID:15338614
- hmr-1: (larva Ce, in situ reporter) PMID:30389847; (adult Ce, in situ reporter) PMID:30389847
- bris-1: (Nematoda Life Stage, in situ reporter) PMID:15338614
- miz-1 (SP-RING-type domain-containing protein;Zmiz1 N-terminal tetratricopeptide repeat domain-containing protein): (Nematoda Life Stage, in situ reporter) PMID:15338614
- gei-8: (Nematoda Life Stage, in situ reporter) PMID:23484030
- vps-36: (Nematoda Life Stage, in situ reporter) PMID:15338614
- ptp-1: (Nematoda Life Stage, in situ reporter) PMID:11890665
- pbrm-1: (Nematoda Life Stage, in situ reporter) PMID:15338614
- tbc-18: (Nematoda Life Stage, in situ reporter) PMID:15338614
- R02F2.1: (Nematoda Life Stage, in situ reporter) PMID:15338614
- gsp-1: (Nematoda Life Stage, in situ reporter) PMID:15338614
- nekl-3: (Nematoda Life Stage, in situ reporter) PMID:15338614
- prps-1: (Nematoda Life Stage, in situ reporter) PMID:15338614
- C35D10.12: (Nematoda Life Stage, in situ reporter) PMID:15338614
- cbp-1: (Nematoda Life Stage, in situ reporter) PMID:15338614
- dgk-3: (Nematoda Life Stage, in situ reporter) PMID:7581455
- hid-1: (Nematoda Life Stage, in situ reporter) PMID:11997343; (Nematoda Life Stage, in situ reporter) PMID:21115972; 1 more
- rund-1 (RUN domain-containing protein): (Nematoda Life Stage, in situ reporter) PMID:15338614
- wdr-23: (Nematoda Life Stage, in situ reporter) PMID:15338614
- mgl-1: (Nematoda Life Stage, in situ reporter) PMID:25869139
- sad-1: (Nematoda Life Stage, in situ reporter) PMID:15338614; (Nematoda Life Stage, in situ reporter) PMID:11182085
- ced-10: (Nematoda Life Stage, in situ reporter) PMID:11714673
- tbc-11: (Nematoda Life Stage, in situ reporter) PMID:15338614
- his-64: (Nematoda Life Stage, in situ reporter) PMID:15338614
- lis-1: (Nematoda Life Stage, in situ reporter) PMID:15338614; (Nematoda Life Stage, in situ reporter) PMID:11685578
- flp-4: (Nematoda Life Stage, immunohistochemistry) PMID:12657671
- nfya-1: (Nematoda Life Stage, in situ reporter) PMID:17244357
- pat-2: (Nematoda Life Stage, in situ reporter) PMID:15338614
- rpom-1: (Nematoda Life Stage, in situ reporter) PMID:31217501
- zfh-2: (Nematoda Life Stage, in situ reporter) PMID:17244357
- spas-1: (L4 larva Ce, in situ reporter) PMID:32550364
- egl-21: (Nematoda Life Stage, in situ reporter) PMID:12657671
- smo-1: (Nematoda Life Stage, in situ reporter) PMID:15338614
- egl-20 (Protein Wnt): (L1 larva Ce, in situ reporter) PMID:30106379
- F53E4.1: (Nematoda Life Stage, in situ reporter) PMID:15338614
- ins-2: (Nematoda Life Stage, in situ reporter) PMID:11274053
- pinn-1: (Nematoda Life Stage, in situ reporter) PMID:15338614
- lgg-1: (Nematoda Life Stage, immunohistochemistry) PMID:36856764; (adult Ce, in situ reporter) PMID:28675140; 3 more
- F10E7.9: (Nematoda Life Stage, in situ reporter) PMID:11997343
- vab-10: (Nematoda Life Stage, immunohistochemistry) PMID:12756232
- clp-1: (Nematoda Life Stage, in situ reporter) PMID:22479198
- tceb-3: (Nematoda Life Stage, in situ reporter) PMID:15338614
- bkip-1: (Nematoda Life Stage, in situ reporter) PMID:21148004
- cpna-2: (Nematoda Life Stage, in situ reporter) PMID:15338614
- sym-4 (WD repeat-containing protein 44): (Nematoda Life Stage, in situ reporter) PMID:15338614
- F36D4.5: (Nematoda Life Stage, in situ reporter) PMID:15338614
- cdc-73: (Nematoda Life Stage, in situ reporter) PMID:15338614
- arrd-15: (Nematoda Life Stage, expression assay) PMID:37869480
- maea-1: (Nematoda Life Stage, in situ reporter) PMID:15338614
- cav-1: (larva Ce, in situ reporter) PMID:29945933; (adult Ce, in situ reporter) PMID:29945933
- lin-2: (Nematoda Life Stage, in situ reporter) PMID:27172328; (Nematoda Life Stage, expression assay) PMID:33526581
- fat-1: (Nematoda Life Stage, in situ reporter) PMID:24388754
- sax-7 (Fibronectin type-III domain-containing protein;Neuroglian): (Nematoda Life Stage, immunohistochemistry) PMID:11502758; (Nematoda Life Stage, immunohistochemistry) PMID:16023097
- ins-21: (Nematoda Life Stage, in situ reporter) PMID:11274053
- slo-2: (Nematoda Life Stage, in situ reporter) PMID:15338614; (Nematoda Life Stage, in situ reporter) PMID:10903569
- sdn-1: (Nematoda Life Stage, in situ reporter) PMID:16677626; (Nematoda Life Stage, in situ reporter) PMID:16176946; 1 more
- let-7: (Nematoda Life Stage, in situ reporter) PMID:23201578
- F35A5.8 (BAR domain-containing protein;SH3 domain-containing GRB2-like protein B1): (Nematoda Life Stage, in situ reporter) PMID:15338614
- unc-36: (Nematoda Life Stage, in situ reporter) PMID:15338614
- smf-1: (Nematoda Life Stage, in situ reporter) PMID:19924247
- algn-5: (Nematoda Life Stage, in situ reporter) PMID:15338614
- Y47G6A.7: (Nematoda Life Stage, in situ reporter) PMID:15338614
- ubc-20: (Nematoda Life Stage, in situ reporter) PMID:15338614
- unc-64 (Syntaxin-1A homolog): (Nematoda Life Stage, immunohistochemistry) PMID:9614171
- arl-1: (Nematoda Life Stage, in situ reporter) PMID:15338614
- scd-2: (Nematoda Life Stage, in situ reporter) PMID:15338614
- mek-1: (Nematoda Life Stage, in situ reporter) PMID:11013217
- sdha-1: (Nematoda Life Stage, in situ reporter) PMID:15338614
- F28A10.1: (Nematoda Life Stage, in situ reporter) PMID:15338614
- nab-1 (Neurabin-1): (Nematoda Life Stage, in situ reporter) PMID:17151015
- par-1: (Nematoda Life Stage, in situ reporter) PMID:15338614
- anat-1: (Nematoda Life Stage, in situ reporter) PMID:15338614
- itsn-1: (Nematoda Life Stage, immunohistochemistry) PMID:17942601; (Nematoda Life Stage, in situ reporter) PMID:17942601
- acr-8: (Nematoda Life Stage, in situ reporter) PMID:15990870
- Y71F9AL.9: (Nematoda Life Stage, in situ reporter) PMID:15338614
- srbc-58: (Nematoda Life Stage, in situ reporter) PMID:15338614
- lam-3: (Nematoda Life Stage, immunohistochemistry) PMID:12783803
- rhgf-1: (Nematoda Life Stage, in situ reporter) PMID:14657363
- vab-2: (Nematoda Life Stage, immunohistochemistry) PMID:10619431
- pqbp-1.1: (Nematoda Life Stage, in situ reporter) PMID:15338614
- unc-55 (Nuclear hormone receptor unc-55): (Nematoda Life Stage, in situ reporter) PMID:9852581
- eif-2gamma: (Nematoda Life Stage, in situ reporter) PMID:15338614
- num-1: (Nematoda Life Stage, in situ reporter) PMID:18493060
- ceh-13: (Nematoda Life Stage, in situ reporter) PMID:17244357; (Nematoda Life Stage, in situ reporter) PMID:23305862
- unc-31: (3-fold embryo Ce, expression assay) PMID:36302635; (adult Ce, expression assay) PMID:36302635; 1 more
- unc-1: (Nematoda Life Stage, immunohistochemistry) PMID:11287347
- srab-14: (Nematoda Life Stage, in situ reporter) PMID:15338614
- sel-2: (Nematoda Life Stage, in situ reporter) PMID:11997343
- T10B5.2: (Nematoda Life Stage, in situ reporter) PMID:15338614
- tax-6: (Nematoda Life Stage, in situ reporter) PMID:15338614
- D2007.2: (Nematoda Life Stage, in situ reporter) PMID:15338614
- let-60 (Ras protein let-60): (L4 larva Ce, expression assay) PMID:37692087
- unc-63: (Nematoda Life Stage, in situ reporter) PMID:15338614
- snpc-1.3: (Nematoda Life Stage, in situ reporter) PMID:17244357
- frm-8: (Nematoda Life Stage, in situ reporter) PMID:15338614
- yju-2 (Splicing factor YJU2): (Nematoda Life Stage, in situ reporter) PMID:15338614
- yop-1: (Nematoda Life Stage, in situ reporter) PMID:21611156; (Nematoda Life Stage, in situ reporter) PMID:15338614
- spg-20: (Nematoda Life Stage, in situ reporter) PMID:29301909; (Nematoda Life Stage, in situ reporter) PMID:15338614
- elo-6: (Nematoda Life Stage, in situ reporter) PMID:15340492
- K10B3.1: (adult Ce, in situ reporter) PMID:20226563; (larva Ce, in situ reporter) PMID:20226563
- fat-2: (Nematoda Life Stage, in situ reporter) PMID:15338614
- rpn-8: (Nematoda Life Stage, in situ reporter) PMID:15338614
- oig-1: (Nematoda Life Stage, in situ reporter) PMID:15338614
- snt-4: (Nematoda Life Stage, in situ reporter) PMID:15338614
- pgp-4 (P-GlycoProtein related): (Nematoda Life Stage, in situ reporter) PMID:15338614
- arl-13 (ADP-ribosylation factor-like protein 13B): (Nematoda Life Stage, in situ reporter) PMID:15338614
- flp-6: (Nematoda Life Stage, immunohistochemistry) PMID:12657671
- parg-1: (Nematoda Life Stage, in situ reporter) PMID:15338614
- lin-31: (Nematoda Life Stage, in situ reporter) PMID:17244357
- ins-5 (Putative insulin-like peptide beta-type 6): (Nematoda Life Stage, in situ reporter) PMID:11274053
- nid-1 (Nidogen): (Nematoda Life Stage, expression assay) PMID:32550405; (Nematoda Life Stage, immunohistochemistry) PMID:11071916
- ehbp-1: (Nematoda Life Stage, in situ reporter) PMID:20573983
- mab-20 (Semaphorin-2A): (Nematoda Life Stage, in situ reporter) PMID:10648234
- cap-1: (Nematoda Life Stage, in situ reporter) PMID:15338614
- F26A1.7 (Membrane transporter protein): (Nematoda Life Stage, in situ reporter) PMID:15338614
- bcat-1: (Nematoda Life Stage, in situ reporter) PMID:21611156; (Nematoda Life Stage, in situ reporter) PMID:15338614
- sng-1 (Synaptogyrin homolog 1): (Nematoda Life Stage, immunohistochemistry) PMID:11514616
- unc-2: (Nematoda Life Stage, in situ reporter) PMID:12878695
- kcnl-2: (Nematoda Life Stage, in situ reporter) PMID:24040423
- rnr-1: (Nematoda Life Stage, in situ reporter) PMID:15338614
- glrx-21: (Nematoda Life Stage, in situ reporter) PMID:15338614
- oga-1: (Nematoda Life Stage, in situ reporter) PMID:20576486
- nhl-2: (Nematoda Life Stage, in situ reporter) PMID:15338614
- eat-4: (Nematoda Life Stage, in situ reporter) PMID:15338614
- hmg-11: (Nematoda Life Stage, in situ reporter) PMID:15338614
- unc-57: (Nematoda Life Stage, in situ reporter) PMID:15338614
- eif-2Bepsilon: (Nematoda Life Stage, in situ reporter) PMID:15338614
- chin-1: (Nematoda Life Stage, in situ reporter) PMID:15338614
- T28D9.1: (Nematoda Life Stage, in situ reporter) PMID:15338614
- tomm-40: (Nematoda Life Stage, in situ reporter) PMID:21264209; (Nematoda Life Stage, in situ reporter) PMID:15338614
- reps-1: (Nematoda Life Stage, in situ reporter) PMID:23424658
- atg-9: (Nematoda Life Stage, expression assay) PMID:34799570
- T24H10.1: (Nematoda Life Stage, in situ reporter) PMID:15338614
- srab-12: (Nematoda Life Stage, in situ reporter) PMID:15338614
- uggt-1: (Nematoda Life Stage, in situ reporter) PMID:15338614; (Nematoda Life Stage, in situ reporter) PMID:18458060
- ceh-88: (Nematoda Life Stage, in situ reporter) PMID:15338614
- ham-3: (Nematoda Life Stage, in situ reporter) PMID:15338614
- F37H8.5: (Nematoda Life Stage, in situ reporter) PMID:21611156; (Nematoda Life Stage, in situ reporter) PMID:15338614
- cmk-1: (Nematoda Life Stage, in situ reporter) PMID:15338614
- phaf-1: (L3 larva Ce, in situ reporter) PMID:38869949
- scrm-3: (Nematoda Life Stage, in situ reporter) PMID:15338614
- tent-5: (Nematoda Life Stage, in situ reporter) PMID:15338614
- nhr-237: (Nematoda Life Stage, in situ reporter) PMID:17244357
- metl-1: (Nematoda Life Stage, in situ reporter) PMID:15338614
- srb-16: (Nematoda Life Stage, in situ reporter) PMID:15338614
